Organism: Homo sapiens
Source: Enrichr library BioPlanet 2019
Set type: genes taking part in a curated pathway
Resource: https://tripod.nih.gov/bioplanet/

Genes (49):
BORCS8-MEF2B, F2, HRAS, JUN, KRAS, MAP2K1, MAP2K2, MAP2K3, MAP2K4, MAP2K5, MAP2K6, MAP3K1, MAP3K2, MAP3K3, MAP3K4, MAP3K5, MAPK1, MAPK10, MAPK11, MAPK12, MAPK13, MAPK14, MAPK15, MAPK3, MAPK4,
MAPK6, MAPK7, MAPK8, MAPK9, MEF2A, MEF2C, MEF2D, NR1I2, NRAS, PLD1, PLD2, PLD3, PLD4, PLD5, PLD6, PTK2, PXN, RAF1, RHOA, SRC, SYNGAP1, VAV1, VAV2, VAV3

Gene set: G alpha 12 pathway
